Organism: Gallus gallus
Source: Gene Ontology annotations
Aspect: biological process
Evidence codes: IEA electronic annotation

Genes annotated directly (1):
- C1QA (complement C1q A chain): involved in, IEA

GO term: vertebrate eye-specific patterning
Early postnatal vertebrate developmental process, during which axons of retinal ganglion cells (RGCs), transmitting overlapping inputs from both eyes, segregate into distinct eye-specific non-overlapping regions in the dorsal lateral geniculate nucleus (dLGN) of the thalamus.
Identifier: GO:0150064
Synonyms: vertebrate eye-specific segregation
Parent terms: is a regionalization; part of central nervous system development; part of visual system development
